RPR-117824
Homo sapiens, Probes & Drugs

Targets (11):
- GRIN2B (glutamate ionotropic receptor NMDA type subunit 2B): biochemical pActivity 5.14
- GRIN3A (glutamate ionotropic receptor NMDA type subunit 3A): biochemical pActivity 5.14
- GRIN2C (glutamate ionotropic receptor NMDA type subunit 2C): biochemical pActivity 5.14
- GRIA1 (glutamate ionotropic receptor AMPA type subunit 1): biochemical pActivity 7.75; cellular pActivity 8.3
- GRIN3B (glutamate ionotropic receptor NMDA type subunit 3B): biochemical pActivity 5.14
- GRIN2D (glutamate ionotropic receptor NMDA type subunit 2D): biochemical pActivity 5.14
- GRIA4 (glutamate ionotropic receptor AMPA type subunit 4): biochemical pActivity 7.75; cellular pActivity 8.3
- GRIN1 (glutamate ionotropic receptor NMDA type subunit 1): biochemical pActivity 5.14
- GRIA3 (glutamate ionotropic receptor AMPA type subunit 3): biochemical pActivity 7.75; cellular pActivity 8.3
- GRIA2 (glutamate ionotropic receptor AMPA type subunit 2): biochemical pActivity 7.75; cellular pActivity 8.3
- GRIN2A (glutamate ionotropic receptor NMDA type subunit 2A): biochemical pActivity 5.14
